Gene list: NCI-H3122
Species: Homo sapiens
Database: Enrichr library DepMap CRISPR GeneDependency CellLines 2023
Set type: genes whose CRISPR knockout reduces the fitness of a cancer cell line
Resource: https://depmap.org/

Genes (379):
ABRAXAS1 ADAT3 ADSS2 AGAP2 AHR AKIRIN1 AMBRA1 ANGPTL6 ANKRD65 AP1G2 APC ARHGAP9 ARTN ATF1 ATIC ATP23 B4GALT3 B4GAT1 BCDIN3D BET1 BMP8B BNIP3 BRAP BRAT1 BRMS1
BRMS1L BSCL2 C17orf58 C1orf56 C1QTNF4 CACNB3 CAD CAPN11 CAPRIN1 CASC3 CCDC137 CCDC62 CCDC88B CCIN CCNT1 CDC42SE1 CDK13 CEND1 CENPP CENPX CEP131 CEP85 CFAP97D1 CFL2 CHD8
CHKA CIAO2A CIMAP3 CIRSR CITED4 CKS2 CLCC1 CLK2 CMIP CNOT9 COA5 COASY COCH COQ2 CORO6 CRAMP1 CSH2 CSTF2 CTRB2 CUL2 CXXC1 CYB5B CYC1 DDA1 DDI2
DDN DHODH DIPK1A DNAJA1 DNAJC30 DPY30 DRAM2 DRG1 DUXA EEF1A1 EID2 EIF1AY EIF3L EIF4H EIF5B EML4 ENSA EPC1 EPC2 EPOP FADD FAM229A FAM50A FBLIM1 FCGR1A
FERMT3 FH FLRT1 FOXA1 FPGS GALK2 GART GCSH GOLGA6B GOLGA6D GOLGA8N GON4L GRAP H1-2 H3C4 HAPLN2 HAPSTR1 HEMK2 HNRNPA1 HNRNPUL2 HOXB9 HOXC5 HSD17B10 HSD17B12 ICE2
IDH3A IMPDH2 INHBE INTS10 INTS4 IPPK IRS2 ISYNA1 KCNJ9 KHDC4 KIAA1143 KIF14 KIFBP KMT2D KPNA2 KRABD5 KRAS KRT8 KRTAP21-1 LAMTOR4 LAPTM4B LARP1 LCE1F LCE2C LIAS
LIMD2 LIN7C LLPH LMNA LRRC37A3 LST1 LTB4R MAP3K11 MAPKAP1 MARCHF9 MAST2 MBLAC1 MED10 MED19 MED24 MED25 MED7 METTL15 METTL17 MICOS10 MIOS MIX23 MOG MOK MOV10
MRPL16 MRPL17 MRPL50 MRPL58 MRPS26 MRPS30 MRPS35 MT1HL1 MT1X MT2A MTFP1 MTHFD1 MTR MYBL2 MYEOV MYG1 MZT2A NAMPT NDUFA13 NDUFA2 NDUFB1 NDUFB6 NDUFV1 NFATC2IP NFKBIA
NFKBIE NFRKB NGLY1 NKX2-8 NME2 NPB NPM1 NSMCE1 NSMCE2 NSMCE4A NUDT22 NUP35 NUP37 NXPE3 OR10A4 OR4D2 OR4K1 OR5K4 PABPC5 PAQR6 PCDHA12 PCNX3 PDSS1 PFAS PHF12
PIK3CA PIK3R4 PLEKHM1 PNKP POFUT4 POLQ POLR2M PPCS PPIH PPL PPP6C PRKRIP1 PRPF39 PRR7 PRRC2A PTDSS1 PTK2 QRICH1 RAB10 RAB11A RAB6A RALGAPA1 RANBP1 RBM12 RBM5
RCOR1 RELA REM1 RER1 RFK RGP1 RHOF RHPN1 RMI2 RNASEK RNF168 RNF40 RPL13A RPL15 RPL21 RPL23A RPL35A RPL36A RPL41 RPL6 RPL7L1 RPS10 RPS2 RPSA RRAGA
RRN3 RTL5 SCG5 SCYL1 SDF2L1 SDHAF1 SEPHS2 SEPSECS SETDB1 SETX SH3BP5L SIAH1 SIGMAR1 SLC25A1 SLC25A10 SLC25A22 SLC2A1 SLC38A2 SLC39A10 SLC3A2 SLC44A3 SLC4A7 SLC5A3 SLC7A1 SMARCA4
SMG1 SMIM3 SNAP29 SNRPD3 SNX1 SOS1 SOWAHC SP2 SPATS1 SPRR1B SPTSSA SREBF1 STRN3 STX4 STXBP3 SUMO2 SUZ12 TACC3 TADA2A TAF6L TCERG1 TFAP4 TGFBR1 THOC6 TKT
TMA7 TMBIM4 TMED5 TMEM201 TMX2 TOX4 TRIM46 TRNP1 TSFM TUBA1A TWF1 UAP1 UBA6 UBE2H UBE2K UBE2O UBE2V1 UCN UMPS UQCRB USE1 USF2 USP18 USP6 UXS1
VCPIP1 VPS4B VPS54 VTI1B WAC WDR26 WDR36 WDR48 WDR59 WDR70 WDR73 WDTC1 XCL2 XRCC1 XRCC2 YEATS2 YPEL1 YPEL3 YWHAG YWHAZ ZFC3H1 ZFP41 ZMYND8 ZNF143 ZNF593
ZNF658 ZNF687 ZNF688 ZZZ3
